Germ cell nucleus
Homo sapiens, Enrichr library Jensen COMPARTMENTS

Set type: proteins located in a subcellular compartment
Resource: http://compartments.jensenlab.org/

Genes (16):
ACTL7A, SYCP1, TCFL5, KIF6, TRIP13, TNP2, MARCKS, H2AX, MLH1, AURKA, TOPBP1, ACTRT3, REC8, LHX8, MLH3, TNP1
